Organism: Rattus norvegicus
Source: Gene Ontology annotations
Aspect: biological process
Evidence codes: IBA biological aspect of ancestor; IDA direct assay; IEA electronic annotation; ISO sequence orthology; ISS sequence or structural similarity

Genes annotated directly (8):
- Calml3 (calmodulin-like 3): involved in, IBA
- Stim1 (stromal interaction molecule 1): involved in, ISS; ISO
- Kcnmb2 (potassium calcium-activated channel subfamily M regulatory beta subunit 2): involved in, IBA; ISO
- Kcnmb1 (potassium calcium-activated channel subfamily M regulatory beta subunit 1): involved in, IBA
- Syt1 (synaptotagmin 1): involved in, IDA PMID:22229667
- Ryr2 (ryanodine receptor 2): involved in, IEA; ISO
- Kcnmb4 (potassium calcium-activated channel subfamily M regulatory beta subunit 4): involved in, ISS; IBA; IEA; ISO
- Casr (calcium-sensing receptor): involved in, IDA PMID:7816802; ISS; IBA; IEA; 1 more

Genes annotated directly: involved in, IBA; IEA; ISO (4):
Calm1, Calm2, Calm3, Kcnmb3

GO term: detection of calcium ion
The series of events in which a calcium ion stimulus is received by a cell and converted into a molecular signal.
Identifier: GO:0005513
Synonyms: Ca2+ ion detection; calcium ion detection; calcium ion sensing; detection of Ca2+ ion
Parent terms: is a detection of chemical stimulus; is a response to calcium ion
